Compound: GW278681X
Species: Homo sapiens
Database: Probes & Drugs

Targets (7):
- CDK2 (cyclin dependent kinase 2): biochemical pActivity 5.1
- NTRK1 (neurotrophic receptor tyrosine kinase 1): biochemical pActivity 8.22; cellular pActivity 8.22
- AKT3 (AKT serine/threonine kinase 3): inhibitor; biochemical pActivity 5.75
- CCNA1 (cyclin A1): biochemical pActivity 5.1
- FLT3 (fms related receptor tyrosine kinase 3): inhibitor; biochemical pActivity 6.45
- CCNA2 (cyclin A2): biochemical pActivity 5.1
- MYLK3 (myosin light chain kinase 3): inhibitor; biochemical pActivity 6.51
